# glutamine biosynthesis II

Organism: Mus musculus
Source: MouseCyc, ConsensusPathDB

Genes (5):
- ENSMUSG00000108799
- Glns-ps1 (glutamine synthetase pseudogene 1)
- Glud1 (glutamate dehydrogenase 1)
- Glul (glutamate-ammonia ligase)
- Lgsn (lengsin, lens protein with glutamine synthetase domain)
